Relations of Homo sapiens CXCR3 in curated interaction databases, through Pathway Commons

CXCR3 interacts with ACKR4 (IntAct) [PMID 23121557]; C2CD2L (IntAct/BioGRID) [PMID 32296183]; CCL11 (DIP) [PMID 9660793]; CCL13 (DIP) [PMID 9660793]; CCL5 (DIP) [PMID 9660793]; CCL7 (DIP) [PMID 9660793]; CHD4 (BioGRID) [PMID 32744500]; CLDN19 (IntAct/BioGRID) [PMID 32296183]; CXCL10 (DIP/BioGRID/HPRD) [PMID 9625760, 9660793, 12571234, 12782716]; CXCL11 (DIP/BioGRID/HPRD) [PMID 9625760, 11259614, 12782716, 15273303]; CXCL13 (BioGRID/HPRD) [PMID 11554781]; CXCL9 (DIP/BioGRID/HPRD) [PMID 9625760, 9660793, 11259614, 12782716]; CXCR4 (IntAct) [PMID 23170857]; FATE1 (IntAct/BioGRID) [PMID 26871637]; GHDC (IntAct) [PMID 26617989]; GOPC (IntAct) [PMID 26617989]; PF4 (BioGRID/HPRD) [PMID 12782716]; TMEM14A (IntAct/BioGRID) [PMID 32296183].